Organism: Homo sapiens
Source: DisGeNET, all sources
Class: Congenital Abnormality

Score 0.3 or more (7):
- ACTB (actin beta)
- ACTG1 (actin gamma 1)
- ALDH7A1 (aldehyde dehydrogenase 7 family member A1)
- LAMB1 (laminin subunit beta 1)
- PAX6 (paired box 6)
- SALL2 (spalt like transcription factor 2)
- SLBP (stem-loop histone mRNA binding protein)

Score below 0.1, mostly text-mined (1):
PAX2

Disease: Uveoretinal Coloboma
UMLS: C4554007
